# necroptotic signaling pathway

Organism: Homo sapiens
Source: miEAA, miRPathDB GO Biological process mature

microRNAs (2):
- hsa-miR-146a-5p
- hsa-miR-21-5p
